establishment of protein localization to organelle
Bos taurus, Gene Ontology annotations

The directed movement of a protein to a specific location on or in an organelle. Encompasses establishment of localization in the membrane or lumen of a membrane-bounded organelle.

Identifier: GO:0072594
Synonyms: establishment of protein localisation to organelle
Parent terms: is a establishment of protein localization
Child terms with annotated genes: protein import into nucleus (55); protein transmembrane import into intracellular organelle (33); protein insertion into mitochondrial membrane (7); ubiquitin-dependent endocytosis (4); establishment of protein localization to chromosome (11); establishment of protein localization to endoplasmic reticulum (62); establishment of protein localization to peroxisome (17); establishment of protein localization to vacuole (28); protein targeting to Golgi apparatus (1)
Aspect: biological process
Evidence codes: IBA biological aspect of ancestor; IEA electronic annotation

Genes annotated directly (3):
- CSRP3 (cysteine and glycine rich protein 3): involved in, IEA
- LAMP1 (lysosomal associated membrane protein 1): involved in, IEA; IBA
- LAMP5 (lysosomal associated membrane protein family member 5): involved in, IBA

Further genes annotated to more specific terms (205):
ACD, SNX16, MTCH2, PEX16, GGA3, Bos taurus (cattle) Metazoan signal recognition particle RNA (ENSBTAG00000057517.1), KPNA7, A0ABI0NSY0, TPR, CHMP4A, BAG6, DNAJC19, LAPTM5, SRP19, Bos taurus (cattle) Metazoan signal recognition particle RNA (ENSBTAG00000048139.2), NEDD4, VPS41, SIRT6, TIMM44, MAIP1, Bos taurus (cattle) Metazoan signal recognition particle RNA (ENSBTAG00000048346.1), PEX10, VPS25, MACROH2A1, PRICKLE1,
EPS15, Bos taurus (cattle) Metazoan signal recognition particle RNA (ENSBTAG00000045977.2), AP3D1, SEC61G, SRPRA, CTCFL, MMP12, Bos taurus (cattle) Metazoan signal recognition particle RNA (ENSBTAG00000045781.3), BCL3, KPNB1, SNUPN, G1K1D0, SRP9, NUP133, NUP85, PEX7, SAMM50, VPS36, SRP72, NUP155, SRP54, M6PR, PEX12, PEX19, TRAM2,
SRP14, VPS37D, IL10RA, SRP68, A0AAF6YN83, TOMM40L, HSPA5, PEX3, KPNA1, LRSAM1, ZFYVE16, VPS37B, NUP160, POM121C, MON1A, TRAM1L1, VPS4A, HSPA4, Bos taurus (cattle) Metazoan signal recognition particle RNA (ENSBTAG00000047359.2), NUP93, RAB3GAP1, MTX1, MON1B, NOTCH1, OXA1L,
ZFAND6, RAN, PEX6, VPS37C, NUP62, Bos taurus (cattle) Metazoan signal recognition particle RNA (ENSBTAG00000060927.1), IGF2R, GRPEL1, Bos taurus (cattle) Metazoan signal recognition particle RNA (ENSBTAG00000047242.2), G5E619, BRCA2, A0A3Q1N2B6, SSR3, GOLPH3L, PTPN23, Bos taurus (cattle) Metazoan signal recognition particle RNA (ENSBTAG00000046622.2), HSPA8, Bos taurus (cattle) Metazoan signal recognition particle RNA (ENSBTAG00000049551.1), SEC61A1, IPO8, SEC63, LOC132346044, POT1, Bos taurus (cattle) Metazoan signal recognition particle RNA (ENSBTAG00000048346.2), Bos taurus (cattle) Metazoan signal recognition particle RNA (ENSBTAG00000066728.1),
LRWD1, FAM53C, PARP1, TERT, IPO9, SPCS2, Bos taurus (cattle) Metazoan signal recognition particle RNA (ENSBTAG00000045781.2), NUP153, LONP2, VPS53, TOMM22, TOMM40, PAM16, Bos taurus (cattle) Metazoan signal recognition particle RNA (ENSBTAG00000046487.3), Bos taurus (cattle) Metazoan signal recognition particle RNA (ENSBTAG00000045977.3), Bos taurus (cattle) Metazoan signal recognition particle RNA (ENSBTAG00000066315.1), Bos taurus (cattle) Metazoan signal recognition particle RNA (ENSBTAG00000060715.1), KPNA6, Bos taurus (cattle) Metazoan signal recognition particle RNA (ENSBTAG00000046487.2), Bos taurus (cattle) Metazoan signal recognition particle RNA (ENSBTAG00000049551.2), TNPO1, SPRN, E2F3, Bos taurus (cattle) Metazoan signal recognition particle RNA (ENSBTAG00000049700.1), RAB3GAP2,
TNPO3, RN7SL1, RUVBL2, APPL2, SGTB, Bos taurus (cattle) Metazoan signal recognition particle RNA (ENSBTAG00000047359.3), KPNA4, TOMM20L, SRPRB, IPO7, PEX26, NIPBL, TIMM17A, VPS8, GRPEL2, LOC781197, TNPO2, SCARB2, Bos taurus (cattle) Metazoan signal recognition particle RNA (ENSBTAG00000048103.3), RAB8B, BCS1L, NUP107, TIMM17B, Bos taurus (cattle) Metazoan signal recognition particle RNA (ENSBTAG00000047006.2), SEC13,
TIMM23, NUP98, Bos taurus (cattle) Metazoan signal recognition particle RNA (ENSBTAG00000047789.2), GNPTAB, TOMM7, Bos taurus (cattle) Metazoan signal recognition particle RNA (ENSBTAG00000048103.2), NUTF2, VPS28, NEURL3, Bos taurus (cattle) Metazoan signal recognition particle RNA (ENSBTAG00000065851.1), PEX14, NUP50, Bos taurus (cattle) Metazoan signal recognition particle RNA (ENSBTAG00000046896.3), NUP188, VPS54, TRAF3IP2, TIMM50, PEX2, Bos taurus (cattle) Metazoan signal recognition particle RNA (ENSBTAG00000047947.2, ENSBTAG00000061067.1), PEX5, HACL1, SORL1, SEC62, TMEM126A, STAT3,
TRAM1, Bos taurus (cattle) Metazoan signal recognition particle RNA (ENSBTAG00000047140.2), PEX13, IPO4, SGTA, Bos taurus (cattle) Metazoan signal recognition particle RNA (ENSBTAG00000048139.3), AKIRIN2, LAMP2, IPO11, KPNA5, SEC61A2, SPCS1, LOC615521, Bos taurus (cattle) Metazoan signal recognition particle RNA (ENSBTAG00000049700.2), IPO13, WBP2, GCC2, HIKESHI, NUP214, IPO5, ROMO1, ATF2, KPNA2, RANBP2, TOMM20,
Bos taurus (cattle) Metazoan signal recognition particle RNA (ENSBTAG00000046896.2), HEATR3, TIMM21, ELAVL1, SPCS3
